# nerve ring

Organism: Caenorhabditis elegans
Source: WormEnrichr library Anatomy AutoRIF Predicted zscore
Set type: genes predicted for the term from their co-expression with genes already linked to it

Genes (200):
gbb-1, ubc-17, unc-1, unc-70, nep-21, F32B5.7, Y73F8A.5, mpz-1, pghm-1, gpcp-1, sul-2, unc-2, T12A7.2, jip-1, dgk-3, frm-3, rpy-1, dop-2, lev-10, F28E10.1, kvs-3, nep-11, dop-5, mfsd-6, unc-9,
M03C11.1, W03G11.4, syg-1, npr-3, nlr-1, plx-2, nlp-14, glr-5, pde-3, unc-64, clh-2, B0198.3, K09F5.6, unc-41, nep-26, F10E7.9, ZK265.7, F20D6.8, unc-36, pde-4, pdfr-1, dmsr-1, slo-1, acy-2, unc-73,
C06E7.2, nlp-13, lge-1, max-1, egl-21, ptp-1, clip-1, dgk-5, cpna-5, F19C6.3, dmsr-8, glc-3, madd-2, nssp-60, pll-1, lad-2, gpa-7, sol-1, lin-14, sad-1, unc-79, syd-1, trp-2, npr-2, gar-3,
unc-13, qui-1, rgs-6, fmil-1, nrx-1, tpa-1, rig-3, W05H12.1, cab-1, npr-7, unc-43, glb-25, ccb-1, sipa-1, aexr-3, hif-1, F33G12.6, daf-37, seb-3, unc-14, H10E21.5, tyra-3, unc-80, F58H1.7, prhg-1,
trk-1, arcp-1, ida-1, tbc-16, aex-3, nca-2, F21D12.3, unc-77, camt-1, dep-1, acy-1, che-12, ptl-1, madd-4, tom-1, cal-4, drn-1, srsy-2, sng-1, egl-2, cest-19, kcnl-1, VM106R.1, rhgf-1, C26D10.6,
jnk-1, nhr-1, pde-1, Y64G10A.7, T28D6.5, egl-19, cah-2, cah-6, plc-1, exp-2, gbb-2, unc-104, abts-3, amt-3, Y54G2A.26, gar-2, rab-3, olrn-1, lgc-39, eat-4, unc-10, DH11.5, ZC581.9, F54G2.1, cha-1,
zig-5, C03H5.6, H11E01.3, bam-2, unc-7, flp-9, ctbp-1, pdf-2, ssr-2, K05F1.6, nssp-70, cdka-1, pitp-1, snt-4, nrsn-1, rbf-1, mgl-3, ncx-4, unc-103, frm-8, zag-1, Y9C2UA.1, marc-5, jph-1, F54E4.3,
ilcr-1, ptp-3, tag-180, C29H12.6, dgk-1, cfi-1, pdf-1, cmk-1, tba-5, tax-6, sbt-1, nlp-8, C02B10.3, H01G02.3, inx-1, mapk-15, flp-1, ZK287.1, ckr-2, unc-18, bug-1, T28D6.4, twk-17, nlp-18, lgc-56
